Organism: Homo sapiens
Source: Harmonizome dataset TargetScan Predicted Nonconserved microRNA Targets
Set type: microRNA
Association: target gene-microRNA associations predicted using nonconserved miRNA seed sequences
Measurement: association by computational motif search

Genes (359):
COMMD8, KRTCAP3, GNG4, CCDC179, REDIC1, STX11, SLC22A1, HTR3E, NUP43, WDR27, XBP1, FCRLB, DNMT3A, CHRNA1, GREB1, CCDC121, GPR35, FBXO4, GBP2, B3GAT1, ZNF701, CIP2A, TGIF2, SRA1, LIMD1,
PRICKLE1, ZNF148, AGBL2, MTG1, ZMPSTE24, PAGR1, SYNJ2, SERPINA5, DENND4B, PAK5, PSMA4, TRIM58, LYSET, SUMF2, XAF1, TMC1, OR7A5, MYH7B, FERMT1, SURF4, MYNN, KCNIP4, RNLS, MKI67, LAD1,
TMEM175, SNCA, ATOSB, AKT3, TTLL2, IVNS1ABP, GOLPH3, RALA, TBXT, ISM2, VPS37B, ARF3, SLC34A2, AGO3, PEX39, ANKRD30A, CD3E, ZNF483, CREM, IER3IP1, RAPGEF2, FAM76A, HRNR, SEC14L2, ZSCAN12,
CRABP2, COG4, PBX1, SPSB4, NKX2-4, KLHL31, PNLDC1, ESPNL, AARS1, TMX4, WWTR1, STYK1, BUB1, NKAP, CHSY1, MATN3, RAP2C, OXA1L, MTMR4, MGAT4A, ZNF709, NRSN1, HSD17B13, APOA2, CYBRD1,
PRMT2IP, DOCK10, ATP6V0E2, ME1, ASCL4, JADE3, GZF1, TBC1D21, NR3C1, ETS2, ZXDA, AICDA, ARMC2, FPR3, ING3, RASL12, PTPDC1, RPS6KA3, EIF4B, MTERF1, TPM1, CLEC7A, TRIP10, SOCS4, ZNF573,
ERICH3, DTD2, ZNF676, BGN, STAM2, ZNF813, NPIPB3, TMCC3, SPG11, RPL22, PCDH7, FAM241A, COBL, SENP7, NWD1, NET1, ZNF627, YARS1, RPGRIP1L, VAMP4, FAM76B, SOWAHA, LUC7L2, CDCA8, ZXDC,
OMA1, ARHGAP20, CTC1, IRAK1, HK1, MPL, LPGAT1, SCP2, INO80D, SYNJ1, UBE2N, OPA1, CRB2, NXPH2, FGD1, THSD4, FKBP10, NPIPA1, TCAIM, GFOD2, FBXO11, FOXC1, TFPI, TASP1, PMAIP1,
PPEF1, SCML2, CCR3, ERP29, PIGS, FBXO31, SLC4A4, KIAA1143, TMEM167B, DDX3Y, SCML1, TMED4, SYT14, TMCC1, ERCC4, ARHGAP23, ZNF100, PCMT1, CHMP7, SCN5A, SRP54, ZNF107, VEGFA, ZNF451, WDR89,
MRGPRX2, PGGT1B, MAP2K4, MLLT10, RTL9, VCL, DCTN4, SULT1C4, DMTF1, ZNF630, MME, DCAF4L1, EXOSC1, DLG5, MUC2, PHF14, FGFBP3, RAG1, CCDC88A, SPDYA, KRR1, MESP2, CPS1, COPS3, ACAP2,
INPP5A, TDRKH, TMEM74, SMYD4, GNG5, ITPK1, TEDDM1, CDK1, ARHGAP24, GRM2, EBF3, FADD, KHDRBS3, FUT9, SEC14L1, KRTAP8-1, UNG, IL36B, DTHD1, FAT1, PRKAR2B, MAP7D3, BEX4, SYNCRIP, GABRA1,
STAT2, EFCAB14, CXCL3, ATP8B1, ATP8B4, SLC66A3, CHST7, HPS5, ARHGAP31, PTAR1, FGF19, UTP25, TM2D2, NAIP, GIPC2, PRPF3, DNAJC27, POLR2K, TCL1B, ALDH1L2, C3orf70, FCGR1A, PTPRF, NIPAL2, BORCS8,
SH2D2A, VSIG4, BACE1, RRM2, USP25, PRDM1, PBX3, SLC1A4, SORT1, LOC100132146, ALG14, TMEM117, GCNT4, CYP4F3, CYP4F2, CNOT4, HOXD3, ALDH5A1, POF1B, UBE2Q2, STAT1, YIPF3, KPNA7, HMGN4, BRCA1,
PAAF1, LCA5, SPRING1, NUCLEOLIN, SCN3A, C17orf78, AKT2, CNTN2, ZSCAN22, MNAT1, PEAK1, FBXO9, DIXDC1, BMP7, KMT2C, SMLR1, DAAM2, DCAF4L2, ZFP41, AP3B2, LRCH1, TOR1A, CCDC174, CRH, HYAL3,
CBY1, RAPGEF3, DGKQ, HLTF, KPNA4, ZNF2, TTC16, AGA, TBCK, SMG1, GON4L, ZSWIM3, TMEM268, APOA5, MDN1, ARAP2, L3MBTL3, CD44, MSRB2, NT5DC3, WASL, PGLYRP4, MRGPRF, NWD2, ERH,
NUS1, NANOS1, DDX52, CTNND1, HTRA4, NEXMIF, DENND3, APC2, HJURP

Gene set: hsa-miR-3169
Link: http://www.targetscan.org/cgi-bin/targetscan/vert_70/targetscan.cgi?mirg=hsa-miR-3169
